# mitochondrial fission (GO:0000266)

Organism: Caenorhabditis elegans
Source: WormEnrichr library GO Biological Process AutoRIF
Set type: genes linked to the term through PubMed papers that mention both

Genes (53):
- atfs-1 (Stress activated transcription factor atfs-1)
- ced-3 (Cell death protein 3 subunit p17)
- ced-4 (Cell death protein 4)
- ced-9 (Apoptosis regulator ced-9)
- COX1 (cytochrome c oxidase subunit I)
- cyc-1 (Cytochrome c domain-containing protein)
- cyn-1 (Peptidyl-prolyl cis-trans isomerase 1)
- daf-16 (Forkhead box protein O)
- daf-2 (Insulin-like receptor subunit beta;Protein kinase domain-containing protein;receptor protein-tyrosine kinase)
- ddp-1 (Mitochondrial import inner membrane translocase subunit Tim8)
- dlk-1 (Mitogen-activated protein kinase kinase kinase dlk-1)
- drp-1 (Dynamin-1-like protein drp-1)
- dyn-1 (Dynamin)
- eat-3 (Dynamin-like GTPase OPA1, mitochondrial)
- egl-1 (Programmed cell death activator egl-1)
- egl-19 (Voltage-dependent L-type calcium channel subunit alpha)
- egl-9 (Hypoxia-inducible factor prolyl hydroxylase)
- exos-4.1 (Putative exosome complex component RRP41)
- fis-2 (FIS1-related protein fis-2)
- fzo-1 (Transmembrane GTPase fzo-1)
- gbf-1 (Golgi-specific brefeldin A-resistance guanine nucleotide exchange factor 1 homolog)
- gem-1 (MFS domain-containing protein)
- gop-3 (SAM50-like protein gop-3)
- grl-21 (Ground-like domain-containing protein)
- isp-1 (Cytochrome b-c1 complex subunit Rieske, mitochondrial)
- itr-1 (Inositol 1,4,5-trisphosphate receptor itr-1)
- kgb-1 (GLH-binding kinase 1)
- klp-6 (Kinesin-like protein)
- lig-4 (DNA ligase IV)
- lin-11 (Protein lin-11)
- lin-35 (Retinoblastoma-like protein homolog lin-35)
- mec-3 (Mechanosensory protein 3)
- mev-1 (Succinate dehydrogenase cytochrome b560 subunit, mitochondrial)
- misc-1 (Mitochondrial 2-oxoglutarate/malate carrier protein)
- nduf-2.2 (Complex I-49kD)
- nhr-25 (Nuclear hormone receptor family member nhr-25)
- nuo-6 (NADH dehydrogenase)
- oxi-1 (Ubiquitin-protein ligase E3B)
- pdr-1 (E3 ubiquitin-protein ligase parkin;RBR-type E3 ubiquitin transferase;Ubiquitin-like domain-containing protein)
- ppgn-1 (AAA+ ATPase domain-containing protein)
- ptr-24 (SSD domain-containing protein)
- puf-8 (PUM-HD domain-containing protein)
- rad-8 (Reticulon-4-interacting protein 1, mitochondrial)
- skn-1 (BZIP domain-containing protein;Protein skinhead-1)
- sod-2 (Superoxide dismutase)
- spg-7 (AFG3-like protein spg-7)
- spi-1 (Serine protease inhibitor 1 protein)
- stl-1 (Stomatin-like protein stl-1)
- tin-10 (Mitochondrial import inner membrane translocase subunit Tim10)
- tin-9.1 (Mitochondrial import inner membrane translocase subunit Tim9)
- tomm-7 (Mitochondrial import receptor subunit TOM7 homolog)
- unc-116 (Kinesin heavy chain)
- xbp-1 (X-box-binding protein 1)
